Organism: Mus musculus
Source: Rat Genome Database disease ontology annotations
Evidence codes: IAGP association of genotype and phenotype; ISO sequence orthology

Genes annotated directly (10):
- Pik3ca (phosphatidylinositol-4,5-bisphosphate 3-kinase catalytic subunit alpha): ISO from ClinVar PMID:15016963
- Pdcd10 (programmed cell death 10): ISO from CTD; ISO from ClinVar PMID:15543491
- Flt1 (FMS-like tyrosine kinase 1): ISO PMID:11220380
- Pon1 (paraoxonase 1): susceptibility, ISO PMID:26122242
- Krit1 (KRIT1, ankyrin repeat containing): IAGP from MouseDO; ISO from CTD; ISO from ClinVar PMID:10508515; 1 more | susceptibility, ISO PMID:15079030
- Fgb (fibrinogen beta chain): ISO from ClinVar PMID:25741868
- Notch3 (notch 3): ISO from ClinVar PMID:25741868
- Kdr (kinase insert domain protein receptor): ISO PMID:11220380
- Pten (phosphatase and tensin homolog): ISO PMID:19061355
- Ccm2: ISO from CTD PMID:18154020; ISO from ClinVar PMID:25741868

Further genes annotated to more specific terms (4):
Ace Cand2 Map3k3 Ptgis

Disease: cerebral cavernous malformation
A cerebrovascular disease that is characterized by dilated blood-filled capillaries lacking structural support.
Identifier: DOID:0060669
Synonyms: brain cavernous hemangioma; brain cavernous hemangiomas; CAM; Cavernous Angioma, Central Nervous System; Cavernous Angiomatous Malformation; cavernous angiomatous malformations
Parent terms: is a cavernous hemangioma; is a central nervous system hemangioma; is a cerebrovascular disease; is a Central Nervous System Vascular Malformations
Child terms with annotated genes: Familial Cerebral Cavernous Malformation (8)
